Organism: Homo sapiens
Source: ChEA3 tissue library, hematopoietic
Content: genes co-expressed with the factor in samples of this tissue

Co-expressed genes (300):
AC097523.3, RP11-265G8.3, ATP5PDP3, RPL31P53, COX6CP3, OR2G6, KHDC3L, GARIN5A, SLC25A6P3, RP4-612C19.2, RPS12P27, RP11-341D18.2, RP3-337H4.6, FRMD5, HNRNPA1P72, KRT8P15, MOXD1, ZNF527, SLC35D4, ECRG4, LILRP1, SNRPFP2, PIP5K1P2, DBR1, BANF1P4,
ZCWPW1, RPS4XP14, RP11-586D5.3, CCDC102B, COPS8P2, RP11-536C10.13, PLA2G4A, ZNF662, TMEM87B, ZNF14, CEACAMP10, CYP2F2P, CNOT4, RP11-397G17.1, NT5C1B, RP11-57B24.1, COX15, ZNF28, ARSB, TBC1D7, BARD1, ZNF251, TDRD10, RP11-697N18.1, STRBP,
RP11-447H19.3, ELP1, TMED11P, EZH2P1, RP11-107F6.4, BTF3P2, HNRNPA1P16, CENPBD2P, AC108463.2, ACAD10, LSG1, RP11-477L16.2, ADGRG2, RP11-134K13.2, PCYOX1, KIF11, CHRDL1, DOCK3, BNIP3P10, EFCAB13, ZNF83, AC004019.10, PAIP2B, RP11-363H12.1, HNRNPA1P66,
RP11-1277A3.2, TMEM44, TCP10L2, ERI1, RPS20P21, HDAC8, RPS6P25, RASSF9, CTC-479C5.11, GPR150, ADH5, DTD2, RPSAP10, CIART, PRPF38A, AC011933.2, MAP1LC3C, MCM10, PIAS2, CCDC27, RBMX2P1, SETP17, ZNF491, RFKP1, TOR1AIP1,
AC010150.1, EEF1A1P30, CDC6, HNRNPA1P74, METTL15, PROCR, HNRNPA1P1, ADAMTS13, DYDC2, MS4A15, RP11-467H10.1, SPMIP2, IRF6, ABTB3, HNRNPA1P47, PRKN, RP11-333A23.2, C19orf44, LGI1, FMO6P, SFXN3, ABHD1, WDSUB1, AC005017.2, FGD5P1,
AC015977.5, SPAG16, RP11-1223D19.1, IRX2, KCNRG, SLC30A2, RAB3D, RP11-325O24.1, CBY1, FKRP, SMYD4, BNIP3P28, USP9Y, RP11-332O19.2, TMEM192, PPP2R2D, DENND2A, ARGFXP1, NECTIN4, FUT1, PAEP, ELOCP33, ADAM29, RP4-669P10.19, CFTR,
ASAP3, ATG10, PLA2G4C, OR13I1P, VSTM4, FAM86MP, CTC-543D15.1, RBM20, CFL1P7, RPSAP29, SLC1A6, PIGR, SYCP3, SSTR2, CTC-471F3.5, CRHBP, TLL2, ZDHHC8BP, PMS2P4, UBE2F-SCLY, KCNK3, CBX5, RPLP2P1, SDHAF4, SLC12A1,
RO60, RP11-173E2.1, CTD-2562G15.2, CDC23, LAMB4, TMEM255B, KRT80, DNAL1, KARS1P3, SLFN13, MYH7B, RNF207, PTK6, KLK11, ARNT2, C4B_2, SULT2A1, MOGAT3, RUSC1, SAMD12, IQANK1, SLC1A2, CTD-3105H18.18, MOCS3, TMEM154,
AC013429.4, PROSER3, RP11-382D8.5, ZEB1, RPS24P8, RP11-278L15.6, CTRC, KIF19, HAUS2, APOC1P1, YWHAQP5, LRRC37A5P, MKRN9P, DLGAP1, B3GALT5, CATSPER2, RP11-577H5.1, AKR1D1, BTBD7, A1BG, DRAXIN, THUMPD1, GGT6, RP1-296G17.3, TTC16,
STPG1, EPHA10, HYKK, PGBD5, HNRNPDP1, LRIF1, A2ML1, ZNF570, AC008132.13, CTD-2192J16.15, IGSF1, MAGI2, SUPT3H, PRELP, SCN2B, ACER1, MAS1, ZFP14, MUM1, INTS6, B3GAT1, WNT9B, PCDHB1, UBE2Q2P1, C20orf144,
TACC2, TNNI1, TM4SF20, RDM1, GGNBP1, HAMP, COX4I1P2, AC004076.7, SYP, RP11-266L9.1, FABP7, RPL31P28, AL022397.1, MAPT, CX3CL1, ARMC3, RP11-77H9.1, ZNF169, CTD-2132N18.3, RP5-961K14.2, TRPV1, RP11-113C12.4, RP11-320A16.1, ANKRD36, MORN3,
AC012454.4, MSX2P1, IYD, LIPC, USP42, ZNF221, AL355480.3, CCL3P1, CTC-505O3.1, AC024560.3, NPTXR, ZNF483, RP11-226E21.4, PMEPA1, SNUPN, SCRG1, LRRC8E, SCN7A, BSND, GNAI3, DNAJC7, IGDCC3, PCDHA10, TASOR, CLDN4

Transcription factor: THAP9 (THAP domain containing 9)
